Gene list: dkc1
Organism: Homo sapiens
Source: Harmonizome dataset GeneRIF Biological Term Annotations
Set type: biological term
Association: gene-biological term associations from literature-supported statements describing functions of genes
Measurement: association by literature curation
dyskeratosis congenita 1, dyskerin. This gene functions in two distinct complexes. It plays an active role in telomerase stabilization and maintenance, as well as recognition of snoRNAs containing H/ACA sequences which provides stability during biogenesis and assembly into H/ACA small nucleolar RNA ribonucleoproteins (snoRNPs). This gene is highly conserved and widely expressed, and may play additional roles in nucleo-cytoplasmic shuttling, DNA damage response, and cell adhesion. Mutations have been associated with X-linked dyskeratosis congenita. Alternative splicing results in multiple transcript variants. [provided by RefSeq, Jan 2014] (NCBI Entrez Gene Database, 1736)

Genes (5):
- DKC1 (dyskerin pseudouridine synthase 1)
- MYC (MYC proto-oncogene, bHLH transcription factor)
- SMUG1 (single-strand-selective monofunctional uracil-DNA glycosylase 1)
- TERC (telomerase RNA component)
- TERT (telomerase reverse transcriptase)
